GO term: negative regulation of ventricular cardiac muscle cell action potential
Species: Mus musculus
Database: Gene Ontology annotations
Description: Any process that stops, prevents or reduces the frequency, rate or extent of ventricular cardiac muscle cell action potential.
Identifier: GO:1903946
Synonyms: down regulation of ventricular cardiac muscle cell action potential; down-regulation of ventricular cardiac muscle cell action potential; downregulation of ventricular cardiac muscle cell action potential
Parent terms: is a negative regulation of action potential; is a regulation of ventricular cardiac muscle cell action potential; is a negative regulation of cardiac muscle cell contraction
Regulates: negatively regulates ventricular cardiac muscle cell action potential
Aspect: biological process
Evidence codes: IMP mutant phenotype

Genes annotated directly (1):
- Bin1 (bridging integrator 1): involved in, IMP (occurs in cardiac muscle cell) PMID:24836577
